Organism: Arabidopsis thaliana
Source: UniBind robust binding sites (part 1 of 2)
Method: ChIP-seq peaks with a well-placed motif match, within 1000 bases of a transcription start site

Genes with a site, most supported first (4306):
MIR165a, RABA3, AT1G01210, AT1G01300, RCAR1, TBL25, AT1G01540, BPS1, CYP86A4, AT1G01630, SPPL4, AT1G01830, AT1G01840, AT1G01880, AT1G01890, SBTI1.1, AT1G02180, AT1G02190, CER1, MAN1, AT1G02320, SAM1, GATL5, RALF1, AT1G03040,
AT1G03050, NET1D, MCCA, AT1G03220, AT1G03610, ABCI19, PCS2, AT1G04000, AT1G04040, TPR2, AT1G04243, RPS15, ERS2, KAB1, AT1G04770, CLE20, MAPKKK18, AT1G04337, HDG2, AT1G05380, AT1G04407, AT1G06000, AT1G06010, STO, AT1G06045,
AT1G06070, AT1G04467, ACD32.1, AT1G06470, AT1G06480, CalS7, AT1G06550, AT1G06560, PDS1, AT1G04493, AT1G04497, AT1G06700, AT1G04507, AT1G04513, AT1G06840, bZIP52, AT1G07200, SMO2-1, AT1G07760, AT1G07885, APX1, AT1G08040, ADT6, THA1, PGSIP5,
AT1G09176, AT1G04697, AT1G09390, AT1G09470, AT1G09480, HEMA2, AT1G10020, BCAT-1, BCAT-2, AT1G10090, AT1G10140, WLIM1, MPK1, AT1G10410, CPISCA, emb2004, ACLA-1, AT1G10740, AT1G04817, MLO2, AT1G11330, AT1G11440, APA1, AT1G12000, AT1G04947,
AT1G12411, ACR8, AT1G12440, AT1G12460, AT1G12500, PP2-A12, UGE1, AT1G12990, LINC2, AT1G05007, ST4C, AFP2, AT1G13940, AT1G05037, ELF5A-1, FUT8, AT1G05053, SBH2, IQD28, AT1G14640, MAP70-4, AT1G05127, AT1G05137, AT1G15002, AT1G15010,
AT1G15140, AT1G15150, AT1G15175, AT1G15180, ABCG35, AT1G05163, AT1G15405, AT1G15410, AT1G15420, AT1G15430, IAA5, AT1G15590, AT1G05177, AT1G05213, ADAP, ATKDSA2, AT1G16350, AT1G16360, OCT6, AT1G05237, AT1G16860, AT1G16870, ACR11, AT1G17090, GER2,
AT1G05373, AT1G05377, AT1G18290, AT1G18610, TRM3, PSP, IBS1, AT1G18740, ICS2, AT1G18990, ARF19, AT1G05483, AT1G05487, AT1G19230, AT1G05497, AT1G19340, AT1G19450, AT1G19460, AT1G19485, AT1G19540, AT1G05507, BEL10, iqd32, AT1G19970, AT1G19980,
AT1G05533, AT1G20490, CAT1, ESC, MIR5999, AT1G05633, IGMT4, WAK2, SKP2A, AT1G21470, AT1G21590, AT1G21670, AT1G21695, AT1G21730, AT1G21738, AT1G21740, AT1G21810, TGA3, AT1G05727, AT1G22180, UGT85A2, UGT85A5, AT1G22403, AT1G22470, ATL15,
RABG3B, AT1G23710, TPS9, AT1G23970, AT1G23985, AT1G05843, AT1G23980, AT1G24000, UGT74B1, AT1G24110, ARL1, AT1G24160, AT1G24440, AT1G24530, AT1G05937, AT1G25230, AT1G05963, AT1G05967, KCS5, CRF12, AT1G25480, AT1G25570, PERK10, AT1G06037, AT1G26930,
KDR, AtHB23, AT1G06057, AT1G06083, AT1G27300, SPL10, AT1G27670, DPL1, BBX13, AT1G28060, AT1G06117, AT1G06123, AT1G28100, AT1G28280, AT1G06147, RLP4, AT1G28680, AT1G06197, AT1G06203, AT1G29025, AT1G06217, TBL38, AT1G29195, CIPK18, WRKY65,
SAUR63, SAUR68, AT1G29670, AT1G29880, RWA4, AT1G29980, NUDX25, PDH-E1 BETA, AT1G30130, NF-YA7, AT1G06347, UGT78D1, AT1G06373, AT1G31040, ROPGEF14, AT1G31710, BRX, RCD1, MYC2, AT1G32650, AT1G32920, AT1G33055, NAC014, GTL1, MES14,
AT1G06753, STOP1, AT1G35150, GF14 PHI, AT1G06827, AT1G35220, AT1G35255, AT1G35560, AT1G06913, AT1G35617, ALDH3H1, PUP11, AT1G44990, AT1G45000, AT1G07293, AT1G45160, AT1G45163, AT1G45165, AT1G47480, RBP47C, AT1G47530, AT1G47900, AT1G47970, CIPK17, AT1G48280,
DGAT3, DHNAT1, HON5, EMB1144, TBL7, AT1G49032, WNK7, AT1G49225, RTV1, AT1G49520, CXE5, AT1G49730, PAB8, AT1G07593, AT1G50040, SCL3, AT1G50620, AT1G07657, HTA10, bHLH115, AT1G07733, AT1G07737, AT1G07743, AT1G51400, AT1G51402,
ABCG12, 4CL1, AT1G07773, RABG3d, LysoPL2, AT1G07843, NAC019, AT1G53180, AT1G53190, AT1G53200, AT1G53210, TCP3, AT1G53340, AT1G53345, AT1G53430, MSL4, AT1G53690, AT1G54050, ASIL1, AT1G54120, AT1G54200, AT1G08037, PLDEPSILON, PRA7, AT1G55210,
LAS, CSLE1, AT1G55917, SERAT2;1, AT1G56020, AT1G56150, SVB, AT1G56700, TCP8, AT1G58110, ZW9, ZCF37, AT1G60000, AGD2, AT1G61100, AT1G61170, AT1G61670, AT1G08437, BGLU46, PTR6, AT1G62370, LRX2, AT1G62660, ASP4, KNAT7,
AT1G63290, SPPL2, AT1G08637, AT1G64235, AT1G64455, AT1G64610, AT1G64618, MGL, BDG1, GTG1, AT1G65000, AT1G65010, 4CL3, ECI1, AT1G65830, cICDH, MIR5014a, TPX1, TMK1, AT1G66190, GSR2, ABO3, ZFP6, AT1G67060, ABA4,
RTFL21, LOX6, AT1G67590, AT1G67900, ATTPS6, AT1G68410, AT1G68440, AT1G68620, AT1G68670, AT1G09007, TADA, RAV2, MGP3, AT1G69000, BIM2, AT1G69130, AT1G69170, AT1G69252, RPK1, PDCB4, AT1G69360, AT1G69420, AGO7, AT1G69890, AT1G69900,
AT1G09133, AT1G70050, SNL4, FH8, TPS8, AT1G09173, AT1G09177, TIFY7, PGM2, CLE17, AT1G70900, AGL12, CK1, AT1G71828, SERK1, AT1G71970, AT1G72130, AT1G72140, AT1G72200, AT1G72240, AT1G72410, AT1G09337, CKL2, AT1G72780, AT1G72790,
AT1G72810, AT1G72880, HTH, PEPR1, AT1G73110, AT1G73120, AT1G73210, NUDT21, MPK15, MIR159a, CDKD1;1, SARD1, AT1G73885, SS2, SOT16, AT1G09447, AT1G74450, AT1G74790, TIFY10B, ARC3, LPAT4, AT1G09537, AT1G75170, ERDL6, AT1G75230,
AT1G75370, AT1G75400, UBC16, AT1G75460, AT1G75560, AT1G75570, AT1G09573, GH9B7, AT1G75760, AT1G75810, ARAC5, AT1G75960, AT1G76170, AT1G76240, AT1G76550, CP12-3, AT1G76570, AT1G09633, AT1G76590, AT1G76600, IGMT5, AT1G77200, AT1G77260, AT1G77270, AT1G77280,
APPR6, AT1G77370, AT1G09733, NAC032, AT1G77500, AT1G77550, AT1G77560, AT1G77570, AT1G09737, AT1G77620, LYM3, AT1G77700, SULTR1;2, AT1G78170, AT1G78210, AT1G78230, AT1G09807, AT1G78310, LZF1, MSL6, AT1G78850, AT1G09833, AT1G78860, AT1G78880, AT1G78890,
LUP1, AT1G79060, AT1G79130, MYB63, ECT8, NUA, AT1G79290, AT1G79300, MC7, AT1G79485, SYP52, AT1G09897, RAD23B, AT1G79660, AT1G09907, WRI4, GL2, NTT1, AT1G80360, TPR1, AT1G80530, NRAMP1, AT2G03995, AT2G01667, WOL,
ATMAP65-6, PSKR1, APK2B, AT2G04335, PAP9, AT2G03810, IBR5, AT2G04680, GRP-3, AT2G05812, AT2G05075, AT2G14860, AT2G06365, AT2G15580, AT2G15830, THY-1, AT2G06635, AT2G16530, AT2G16660, MYB7, AT2G16750, AT2G16760, AT2G16790, AT2G16800, RHA3A,
AT2G17680, AT2G17710, AT2G18310, AT2G18320, HB24, PHYB, AT2G18860, AT2G18890, AT2G18940, HPT1, AT2G18969, MIOX2, AT2G20080, CLASP, LCR60, TRM17, ULT2, AT2G21120, XCT, AT2G21185, AT2G21187, AT2G21340, SFH3, AT2G22280, RABH1d,
CYP79B3, AT2G07575, AT2G22340, AT2G22345, AGP2, IAA8, PSK2, AT2G22880, AT2G22930, SCPL11, SCPL13, AT2G23118, MYB70, WRKY15, AT2G23520, AT2G23790, ASG1, AT2G24545, AT2G24780, COL3, WRKY60, GPX1, CYP82F1, AT2G25210, AT2G25430,
AT2G25450, PYL2, CYP711A1, KCS10, PEX10, AT2G26355, AT2G26520, RPN13, AT2G26600, ABCG32, CIPK3, AGO4, AT2G27060, AT2G27360, PD1, AT2G28200, ARF10, RAP2.7, AT2G28870, PK1B, ftsh3, PH1, UGT71D1, TBL45, OFP17,
C4H, AT2G30600, AT2G30850, AT2G31090, AT2G31130, LSH3, AT2G31220, GLX2-5, AT2G08435, GUN1, AT2G31800, AT2G31810, AT2G32560, RLP22, VAMP725, CB5-B, AP4.3A, ZFN2, SAR1, AT2G33180, IAA13, AT2G33360, iqd9, AT2G34110, AIR9,
ACD11, AT2G34730, ATL9, TO1, KUP11, AT2G35580, AT2G35585, PGSIP7, PUB23, BLH1, TIM44-2, AT2G36210, AT2G08780, AT2G36220, ABI5, AT2G36280, AT2G36290, AT2G36295, AT2G36410, GSL8, AT2G36854, AT2G36860, MAT3, AT2G08845, TKI1,
AT2G37030, PAL1, AT2G37130, TTG2, AT2G37470, AT2G37480, SLT1, AT2G37580, AT2G37610, FHY1, RLK, TBL15, AT2G37750, AT2G38000, PHT4;2, AT2G38500, AT2G38610, YLS5, AT2G39130, AT2G09010, ATATH8, SNZ, TRM18, AT2G09050, ABCB6,
RTFL8, PROT1, AT2G09095, HSPRO2, ATH9, AT2G09140, AT2G40270, ASG8, AT2G40820, AT2G41150, AT2G09250, AT2G41312, SFGH, GPDHC1, AT2G41550, AT2G09295, AT2G41870, AT2G41980, AT2G41990, AT2G42030, AT2G42140, AT2G42150, AT2G42480, AT2G42485, TBL39,
AT2G09380, AT2G42900, PAO2, IQD14, OASB, AT2G43760, HOL1, AT2G44430, AT2G09535, AT2G44660, AT2G44730, AT2G44735, AT2G44770, AT2G09540, UCC2, AT2G44820, AT2G09585, AT2G09590, AT2G44920, SAUR36, AT2G45300, BEN1, FLA8, AT2G45685, TRM13,
AT2G45910, AT2G46160, AT2G46250, AGP16, AT2G46360, AT2G46520, AT2G46550, KCS13, PRR9, ZAT, AT2G09780, AT2G47010, SPL1, LACS1, AT2G09915, GSTF8, DEG2, AT2G48000, RKF3, AT3G01310, AT3G01516, RGLG1, AT3G01690, TMAC2, AT3G02880,
GASA5, AT3G02890, AT3G03170, AT3G03460, UNE7, AT3G03770, MS2, AT3G03845, AT3G03847, SAUR26, ECT1, SIP1A, AT3G04470, DAN1, WRKY39, ZDS, AT3G04930, CYSD1, AT3G01595, AT3G05050, AT3G05150, ERCC1, PNC1, AT3G05300, AT3G05320,
AT3G05390, AT3G05400, AT3G05470, AT3G05500, AT3G01665, AT3G01675, RLP33, AT3G05670, NF-YA2, AT3G05936, NP3, AT3G06125, AT3G01815, AT3G06130, AT3G06150, AT3G06160, MEE32, ACLB-1, AT3G66652, AT3G06750, AT3G06870, AT3G06890, AT3G06895, U4.2, LCR43,
AT3G07270, AT3G07310, AT3G07320, AT3G07470, AT3G07480, AT3G07570, COL9, AT3G07900, AT3G07940, AT3G08030, iPGAM2, AT3G08600, AT3G08630, AT3G08636, AT3G08640, AT3G08670, AT3G08680, AT3G09100, PYK10, PAH1, AT3G09570, IQD1, LOG2, CCR1, ADK1,
NAC053, AT3G10720, ASD1, MIR158a, AT3G11210, PIRL9, UGT76B1, AT3G02425, AT3G11490, FLA18, AT3G11760, AT3G11780, AT3G11800, SYP121, AT3G11825, AT3G12100, ACT11, ITN1, AT3G12590, NUDT16, DRT100, AT3G12835, AT3G13040, PA200, AT3G13335,
AT3G13340, DIN4, AT3G13510, PRA8, AT3G02825, NF-YA6, AT3G14172, AT3G14240, FAB1B, AT3G02905, PAE2, AT3G14560, NTMC2T6.2, AT3G14595, AT3G14750, AT3G14760, TBL41, AT3G14870, AT3G15070, AT3G15080, AT3G03035, AT3G15351, AT3G15356, UBC25, AT3G15470,
NAC3, UVR3, AT3G15630, AT3G15635, AT3G15720, AT3G15770, ROD1, NAI2, AT3G16210, AT3G16280, JAL34, AT3G03335, PAP1, AT3G16560, AT3G03375, RR1, AT3G16940, AT3G03455, AT3G17130, AT3G17770, AT3G17780, JAZ3, XPL1, MPK9, AT3G03645,
MIR157c, AT3G18230, ALMT9, AT3G03705, AT3G03725, AT3G03735, PUB29, PERK6, AT3G18815, RAB7B, AT3G18950, VRN1, AT3G19100, AT3G03805, AT3G19340, MPC, AT3G19370, ATCAD4, AT3G03825, AT3G20260, AT3G20270, ABCI15, AT3G20390, AT3G20820, NEK5,
AT3G20898, AT3G20900, 4CL2, AT3G04145, AT3G21680, AT3G22160, IQD5, POP2, AT3G22436, AT3G22750, NET1A, ELIP1, AT3G22845, PKP-ALPHA, ETR2, DVL21, HGL1, AT3G23690, AT3G23750, RALFL24, AT3G24120, AT3G24840, LAG1, AT3G25600, AT3G25700,
EDF3, AT3G25930, AT3G25940, AT3G26000, AT3G26100, AT3G04975, AT3G04985, CYP86C2, PIRL2, AT3G26512, PHT2;1, AT3G26934, TCP20, UKL2, AT3G27200, AT3G27355, AT3G27570, AT3G27880, NQR, AT3G28216, AT3G28220, AT3G28690, AT3G05605, AT3G29180, CM1,
AFP3, AT3G30165, DAYSLEEPER, AT3G43670, PSK3, AT3G44820, AT3G45260, TET3, NAXT1, EXLA1, ADF2, HRS1, AT3G46110, AT3G07395, SOS5, TIM9, RDUF1, AT3G46630, PCL1, AT3G07555, AT3G47160, PLC9, AT3G07775, AT3G47540, AT3G47550,
GTR1, SUO, ALDH10A9, AT3G48180, CXE12, CXE13, AT3G48710, AT3G48760, HSP93-III, AT3G48880, MAPR3, AT3G48980, AT3G49210, DMS3, iqd21, LSU3, ATG13, AT3G49668, BAM2, AT3G49790, AT3G08085, AT3G49900, LBD38, AT3G50350, CRK,
AT3G50690, IDD2, AT3G50800, AT3G50810, COR413-PM2, AT3G50845, AT3G50850, AT3G50860, AT3G51190, AT3G08200, AT3G51400, AT3G08205, AT3G51700, AT3G51710, CAM9, AT3G51930, AT3G52220, AT3G52230, AT3G52285, IQD3, AT3G52350, FLA15, SYP122, OFP18, PAL2,
RIP3, AT3G53360, AT3G08360, AT3G53600, AT3G53730, SCR, AT3G54400, SRS6, AT3G54680, BME3, pPLAIIIbeta, AGF2, AT3G55570, P5CS2, AT3G56200, AT3G56370, HIT3, AT3G57030, CBL, AT3G57060, AT3G57062, AT3G57400, AT3G57540, AT3G57630, AT3G09045,
AT3G58670, SHP1, AT3G59020, TT12, PAO3, AT3G59110, PRN, IQD13, AT3G59765, AT3G59880, AT3G59923, AT3G59926, AT3G09265, MTHFR1, DL1E, AT3G60200, AT3G60340, AT3G60380, SHOT1, AT3G60520, AT3G09425, AT3G09435, CYCP3;2, MIR1888b, AT3G61260,
AT3G61270, AT3G61310, AT3G61320, TRM14, AT3G61420, PIP1A, BRH1, AT3G61545, AT3G61550, SLD1, POB1, AT3G09675, AT3G61670, AT3G61680, AT3G61690, AT3G61800, PIL2, AT3G62110, ABCB21, AT3G62260, TBL6, AT3G62400, AT3G62580, AT3G62695, AT3G62735,
BGLU7, AT3G09875, AUD1, RTFL14, AT3G63090, OEP6, FAP1, TKL, KEA2, FRI, iqd17, AT4G01210, AT4G01330, AT4G01335, AT4G01400, AT4G01410, AT4G01575, AT4G03895, WRKY47, AT4G01960, STP7, AT4G02055, PRL, AT4G02170, SEC15B,
AT4G02370, NET1C, AT4G03130, AT4G03135, AT4G03140, AT4G04995, KNAT1, ORP1C, APRL6, FBW2, AT4G09035, MYB6, CINV2, AT4G10030, AT4G10080, AT4G10820, AT4G11211, AT4G11213, AT4G11680, AT4G11690, AT4G12090, AT4G12115, AT4G12450, AT4G13040, AT4G13100,
IIL1, AT4G13790, HOG1, RALFL32, AT4G14420, AT4G06205, APS3, AT4G14746, TCX2, OASA1, FdC1, AT4G14900, AT4G15240, AT4G15245, AT4G06300, AT4G06305, AT4G06310, AT4G06315, AT4G06320, BBX9, IAGLU, AT4G06335, RALFL33, AT4G16490, RGF6,
AT4G06400, UMAMIT8, AT4G16983, RLM3, AT4G17280, NS1, AT4G06695, AT4G06705, AT4G17390, AT4G17410, HAT1, CBL1, KAN3, AT4G17765, AT4G18060, AT4G18070, SSP4b, AT4G18150, AT4G18380, HSF A4A, BEH3, AT4G18950, AT4G06860, AT4G18970, EDR2,
AT4G19110, CYP707A1, AT4G06885, AT4G19420, AT4G19645, AT4G19650, AT4G19670, AT4G19860, GSO1, AT4G20820, FBS2, AT4G21515, TOM1, PRORP3, AT4G21902, AT4G21930, AT4G22120, AT4G22212, AT4G22233, AT4G22235, IM, MRB1, ORP2A, LPPbeta, AT4G22560,
ACR7, AT4G22840, AT4G22850, AT4G07110, GSH1, CRK18, CRK19, AT4G07115, AT4G23390, PIP1;5, AT4G23740, AT4G23820, AT4G23840, NLP7, ACBP3, AT4G24231, CER2, PGI1, FC2, AT4G25030, AT4G25260, SAP10, AT4G25390, AT4G25770, AT4G25780,
AT4G26040, RPS2, AT4G26480, AT4G26483, CPSUFE, UKL4, AT4G27450, AT4G07845, PPI1, AT4G27870, MTM1, AT4G28030, UMAMIT33, EXPB3, AT4G28290, GrxC5, AT4G29103, DER1, AT4G08205, AT4G29700, HMA3, AT4G30130, ATR2, DGK7, AT4G30370,
AT4G30380, AT4G30390, AT4G30470, AT4G30490, AT4G30500, GGP1, GGP3, AT4G30670, QWRF8, AT4G08355, AT4G30790, AT4G31450, WRKY11, CSLC5, Phox4, AT4G32140, AT4G08665, AT4G32272, AT4G32285, AT4G32290, AT4G32342, AT4G32350, SHS1, CESA1, AT4G32440,
AT4G32470, AT4G32475, AT4G32480, LUG, AT4G32610, AT4G32620, AT4G32750, AT4G32760, GLDP1, EDA39, AT4G33080, AT4G33150, AT4G33160, PME44, AT4G33440, AT4G33565, AT4G08835, AT4G08845, AT4G33910, CCoAOMT1, LEJ1, EDA9, CAD5, ALDH3I1, KCS16,
ASE2, AT4G34750, AT4G34760, AT4G34790, AT4G35110, AT4G35240, AT4G09155, RHA3B, AT4G09175, AT4G09225, PSAT, AT4G35850, FBS4, ARO3, AT4G09265, AT4G36230, ALDH3F1, AT4G36370, BEE2, AT4G36770, RCE1, GGPS1, HOS3-1, AP2, AT4G36945,
HSF4, AT4G37100, AT4G37240, AT4G37250, AT4G09495, AT4G37290, BRU6, AT4G37445, AT4G09535, AT4G37660, HHP4, AT4G37850, AT4G09675, ROPGEF1, AT4G09705, STY46, AT4G38520, PIS2, FP6, AT4G38690, AT4G09755, AT4G38820, AT4G38825, CRK26, AT4G38932,
AT4G38940, EDS5, AT4G39140, AT4G39360, AT4G09855, PLS, AT4G39404, AT4G39420, AT4G39470, CYP96A9, AT4G39530, SK2, MIPS1, AT4G39930, AKN2, AT4G09975, AT4G39970, DHS1, SNRK2.7, AT4G40011, AT4G40080, AT5G01070, AT5G01075, AT5G00735, AT5G00740,
AT5G01260, CPL2, AT5G00750, AT5G00755, AT5G01740, MIR164b, CIPK15, AT5G01850, AT5G01880, AT5G01950, AT5G01960, Fes1C, AT5G02170, AT5G02220, NAK, PRT6, AT5G02350, AT5G02420, AT5G00855, HTA12, AT5G02580, AT5G02615, ANK1, AT5G02960, AT5G02970,
AT5G03140, AT5G00905, CPUORF47, UBQ3, AT5G03250, RAB8C, ATMDAR2, AT5G00935, ATCSLA09, AT5G04020, AT5G00970, SIR, AT5G04710, ADR1-L2, ACR12, AT5G04750, AT5G04840, AT5G05085, AT5G01045, CHIL, PYL5, AT5G01115, AT5G05800, ATL43, AT5G05965,
NHL3, FLA17, AT5G06660, AT5G06750, BAG3, BON2, AT5G07315, APC3, AT5G07620, AT5G07940, AT5G01475, TCP11, AT5G08350, AT5G08520, PPa6, AT5G09655, AT5G09850, THO1, PROPEP5, AT5G10160, MIPS3, AT5G10290, MES5, AT5G10750, AT5G10965,
AT5G11020, U6.11p, HY5, NDL2, AT5G11880, AT5G11970, HSP17.6A, AT5G12040, AT5G01925, LRP1, AT5G02045, JAZ10, TRA2, PAO1, ZIF1, TBP1, AT5G14110, AT5G14120, AT5G14210, AT5G14370, AT5G14410, AT5G14690, AT5G14710, AT5G02335, TDP1,
AT5G15175, AT5G15180, HB30, AT5G15340, DND1, SP1L4, AT5G02445, AT5G15790, AT5G15870, AT5G15880, AT5G16120, AAE5, AT5G16375, AT5G02595, SYP21, BPA1, RGL3, AT5G17500, CBR, AT5G17840, AT5G02805, TRP1, AT5G02835, AT5G02855, AT5G18005,
SAUR19, AT5G18150, GDH1, SPL7, AT5G18900, AT5G18910, AT5G18920, AT5G19060, AT5G02955, AT5G02985, AT5G03005, AT5G19110, AT5G19120, AILP1, AT5G19420, AT5G19430, AT5G19440, AT5G03085, TUA3, emb2734, HBP5, SPX1, HHP1, AT5G03155, AT5G03165,
XIK, AT5G20500, AT5G03195, CPN20, AT5G03205, AO1, AT5G22070, VAMP714, QQT1, AT5G22780, PFD5, AT5G23340, AT5G23460, AT5G23750, AT5G23820, AT5G23830, AT5G23850, AT5G23890, AT5G24000, AT5G24010, AT5G24230, MEB2, SS1, YSL2, AT5G03755,
AT5G24610, AT5G24760, AT5G24870, CYP714A1, KNAT3, EBF2, AT5G03985, DGR2, AT5G04115, FC1, AT5G26731, AT5G26600, SK 11, TRM8, GSH2, AT5G27440, MK, RECQSIM, AT5G27920, AT5G28150, AT5G28237, WVD2, AT5G28830, AT5G35370, AT5G35375,
MIR396b, HK2, ACS, GSR 1, AT5G37740, AT5G37790, SOS4, TSBtype2, HB23, AT5G39990, CRK42, AT5G06035, MIR866, AT5G40450, AT5G40460, LHT1, UPM1, RWP1, AT5G41071, AT5G41110, AT5G41460, AT5G41670, AT5G41675, AT5G41680, AT5G41780,
AT5G42000, AT5G42053, AT5G42092, AT5G42700, U2AF35B, AT5G42825, AT5G43190, SPL2, ckl8, c-NAD-MDH2, AT5G43420, PnsB5, KCS20, APS4, TRM21, AT5G43930, AT5G44060, AT5G44063, RLT2, GLK2, AT5G44566, AT5G44569, AT5G44570, AT5G44860, MIR168b,
CLPP4, AT5G45410, AT5G45840, NUDT11, AT5G46150, AT5G46325, AT5G46910, AT5G47180, AT5G47250, AT5G47260, AT5G47510, RABA5a, AT5G47700, AT5G47710, FRA1, RAD52-2, BBX8, AT5G48790, AT5G07295, HCT, ACLB-2, AT5G49690, AT5G49700, AT5G49900, cpHsc70-2,
EXO70F1, SDHAF2, AT5G51260, AT5G51390, EXL3, AT5G51560, AT5G51585, AT5G07825, PGM, AT5G51830, AT5G51900, AT5G51910, AT5G51915, CBF4, AT5G07865, MIR4245, AT5G52070, RUP1, AT5G52280, MAKR6, AT5G53020, AGP22, AT5G07985, PMEPCRF, GLT1,
CB5-E, AT5G53570, AT5G08015, GRF7, MLO11, AT5G53830, AT5G08065, AT5G08095, HB52, U5.11, MAMI, AT5G54240, CcdA, HL, AT5G08205, PBP1, AT5G08215, RAT5, TSB1, AT5G55040, VTC5, SVL1, AT5G55520, AT5G55530, FLA1,
PRA1.G2, AGP14, PFK7, SERAT1;1, AT5G08645, GNC, ckl12, AT5G57040, ABI2, AT5G57080, AT5G57510, AT5G57580, BIO1, AT5G08725, CIPK21, AT5G57650, AT5G57655, AT5G08765, AT5G08775, MIR8167e, AT5G57830, TIL, AT5G08830, NET4A, AT5G58375,
AT5G58530, EOL2, FOLK, AT5G58620, AT5G58784, AT5G58787, AT5G58790, AT5G59140, RABA2D, EXO70H7, AT5G08930, ULI3, LecRK-I.9, AT5G60400, MIR391, AT5G60580, AT5G08965, AT5G08975, COB, AT5G61290, AT5G61520, AT5G61530, AT5G09020, Tudor2, APC1,
BON1, AT5G09035, IQD23, AT5G09055, BAG7, AT5G62400, CDF1, SRO5, AT5G62580, AT5G62610, AT5G09125, AT5G09130, EMB2759, AT5G63180, emb2746, AT5G09170, SNRK2.5, PDF2.5, RGLG3, SAL1, AT5G64130, AT5G64430, CMPG2, DPE1, AT5G64870,
AT5G64880, PROPEP3, AT5G65015, ANNAT2, AT5G09295, AT5G09305, AT5G65205, AT5G65207, GRF8, AT5G65440, AT5G65613, AT5G65615, AT5G65620, GTE7, BAM1, ACR1, AT5G09565, AT5G66052, AT5G66053, STR18, ARO2, CPK28, AT5G66220, AT5G66230, AT5G66260,
AT5G66330, AT5G66335, AT5G66340, AT5G66560, AT5G66580, AT5G09685, AT5G66720, IDD1, AT5G09705, AT5G66770, sks17, AT5G67130, DEAR2, AT5G67290, AT5G67340, AT5G09875, AT5G67410, AT5G67510, APK4, WIH1, NAC001, NGA3, LHY, PDH-E1 ALPHA, AT1G01100,
IQD18, AT1G01250, AT1G01260, CNGC10, AT1G01350, ETC1, UGT72B3, FRO2, PUB54, AT1G01710, AT1G04047, KEA1, AT1G01990, GAE2, AT1G02030, SPL8, AT1G02067, AT1G02070, NAC004, AT1G02350, GPAT2, CLPP5, AT1G04137, BXL2, AT1G02650,
AT1G02660, AT1G02670, AT1G02810, AT1G02813, AT1G02816, NET3A, AT1G03982, AT1G03990, AT1G04140, CRY2, TPR4, AT1G04540, AT1G04780, AT1G04830, AT1G04990, AT1G05136, AT1G05270, AT1G05320, AT1G05410, AT1G05450, CALS1, POM1, AT1G05860, AT1G05870, ORA59,
AT1G06590, AT1G06610, AT1G06620, GAUT6, AT1G07030, LSH6, AT1G07100, AT1G07135, MAPKKK13, AT1G07220, NPC1, UGT71C5, AT1G07280, AT1G04607, PLL5, AXS2, AT1G08230, AT1G04653, AT1G08340, CJD1, PPCK1, AT1G08800, AT1G04667, VAP27-2, CSD1,
AT1G08900, AT1G09310, G6PD4, ACLA-3, AT1G09460, AT1G09490, AT1G09500, AT1G09520, PIF3, MYB61, PHYA, RAS1, AT1G04753, AT1G10225, GSTU18, AT1G04793, PUB18, AT1G10682, AT1G10745, AT1G10900, MLO4, AT1G11010, AT1G11020, AT1G11210, AT1G11230,
AT1G11370, AT1G11380, XTH8, AT1G11550, AT1G11560, AT1G04877, GLX1, AT1G11850, AT1G12120, AT1G12130, AT1G12310, AT1G12450, PEPKR1, DDF1, EMB1586, AFB3, CYP71B7, AT1G04997, AT1G05013, GAPC2, AT1G13448, AT1G13470, AT1G05023, PGL1, DRL1,
AT1G13880, VIK, AT1G14010, AT1G14020, AT1G14170, UBC1, AT59, AT1G14430, PER4, AT1G05097, AT1G14600, DECOY, AT1G14710, AT1G14890, GAI, AT1G15120, AT1G15165, AT1G15170, AT1G15270, AT1G15280, MBD10, AT1G15470, ATNTT2, AT1G05193, AT1G15730,
AT1G15740, AT1G05207, LHCB6, AT1G15825, AT1G15830, WAKL2, AT1G16500, AT1G05297, ICR1, AT1G17147, AT1G17345, AT1G17360, ATB BETA, VPS46.1, AT1G17744, AT1G05317, AT1G05337, ABCG11, AT1G17970, AT1G18270, AT1G18280, AT1G18460, AT1G18470, AT1G18550, AT1G18560,
AT1G05447, WRKY61, GLP4, AT1G19000, ARR7, AT1G19110, AT1G05473, JAZ1, AT1G19190, PARVUS, AT1G19373, AT1G19376, AT1G19380, AT1G19430, KCS4, AT1G19490, PUP14, AT1G19840, MP, AT1G19860, ROP2, AT1G20170, AT1G20180, AT1G20310, AT1G20670,
WOX14, AT1G20823, AT1G20890, AT1G21380, AT1G21400, AT1G21420, YUC11, AT1G21660, AT1G21680, PIP5K1, AT1G22060, AT1G22160, AT1G22230, AT1G05737, PAPP2C, AT1G22520, SUC2, GI, AT1G22810, AT1G22830, AT1G22930, LPR1, AT1G23030, MDP40, PIN7,
AT1G23110, AT1G23120, AT1G23330, AT1G05813, AT1G23440, ALDH2B7, LGT9, SEP3, AT1G24475, ASB1, VTI1B, EXPA10, AT1G26920, AT1G26940, AT1G27120, AT1G27190, NTF2A, HK3, AT1G27350, GUT2, APT1, ATCSA-1, AT1G27921, ABCB13, LTPG1

Transcription factor: MYB3 (myb domain protein 3)
